Osteoclast, bone marrow
Homo sapiens, Human Reference Atlas ASCT+B tables

Located in: Bone marrow
Organ: bone marrow

Gene markers (3):
ACP5 ATP6V0D2 CTSK
